Compound: LATRUNCULIN A
Species: Homo sapiens
Database: Probes & Drugs

Targets (4):
- ACTA1 (actin alpha 1, skeletal muscle): inhibitor
- EPAS1 (endothelial PAS domain protein 1): cellular pActivity 4.88
- HIF1A (hypoxia inducible factor 1 subunit alpha): cellular pActivity 4.88
- TRAF3IP2 (TRAF3 interacting protein 2): biochemical pActivity 7.15
